Organism: Homo sapiens
Source: Harmonizome dataset GeneRIF Biological Term Annotations
Set type: biological term
Association: gene-biological term associations from literature-supported statements describing functions of genes
Measurement: association by literature curation

Genes (11):
- MTMR1 (myotubularin related protein 1)
- DMPK (DM1 protein kinase)
- TGFB1 (transforming growth factor beta 1)
- SSPN (sarcospan)
- IGF1 (insulin like growth factor 1)
- MTM1 (myotubularin 1)
- MSTN (myostatin)
- TNF (tumor necrosis factor)
- MTOR (mechanistic target of rapamycin kinase)
- AQP1 (aquaporin 1 (Colton blood group))
- DMD (dystrophin)

Gene list: myofiber
